Kinase: EGFR (epidermal growth factor receptor)
Species: Homo sapiens
Database: KEA3, PhosD.All library
Content: substrates predicted by PhosD

Predicted substrates (927):
ABI1, ABL1, ABL2, ACAP1, ACTN1, ACTN4, AFAP1L2, AGAP2, AIRE, AKT1, AKT2, ALK, AMPH, ANK2, ANKRD13A, ANKRD13B, ANKRD54, ANKS1A, ANKS1B, AP1B1, AP1G1, AP1G2, AP2A1, AP2A2, AP2B1,
AP3B2, AP3D1, APBA3, APBB1, APBB2, APBB3, APC, APC2, APPL1, ARAP1, ARFGEF1, ARHGAP1, ARHGAP12, ARHGAP17, ARHGAP19, ARHGAP26, ARHGAP32, ARHGAP35, ARHGAP5, ARHGDIA, ARHGDIB, ARHGEF11, ARHGEF2, ARHGEF5, ARHGEF7,
ARIH1, ARMC1, ARMC8, ARR3, ARRB1, ARRB2, ASAP1, ASAP2, ASAP3, ASB16, ASB8, ATM, ATP6V1H, ATR, ATXN10, AURKA, AURKB, AXL, BAIAP2, BANK1, BARD1, BAZ1B, BAZ2A, BCAR1, BCAR3,
BCL3, BCR, BIN1, BIRC2, BIRC3, BLK, BLNK, BMI1, BMP2K, BMX, BRAT1, BRCA1, BRPF3, BRWD1, BTK, BTRC, BUB1, BUB3, BZW1, BZW2, CACNA1A, CACNA1C, CAMK1, CAMK2A, CAMK2B,
CAMK2D, CAMK2G, CAMK4, CAMKK1, CAMKK2, CAPN1, CAPN2, CAPN6, CAPNS1, CASK, CASS4, CBL, CBLB, CBLC, CCDC33, CD2AP, CDC42BPA, CDK1, CDK2, CDK4, CDK5, CDK6, CDKL2, CDKL5, CDKN2A,
CDKN2C, CHD4, CHD5, CHEK1, CHEK2, CHN1, CHUK, CIB1, CIP2A, CISH, CIT, CKAP5, CLASP2, CLIC1, CLIC5, CLINT1, CLK1, CLK2, CLTC, CLTCL1, CNGA2, CNN1, CNOT9, COP1, COPB1,
CORO1C, CORO7, CRK, CRKL, CSE1L, CSF1R, CSK, CSNK1A1, CSNK1D, CSNK1E, CSNK2A1, CSNK2A2, CSTF1, CTNNB1, CTNNBL1, CTNND1, CTNND2, CTTN, CYTH2, DAB1, DAB2, DAPK1, DAPP1, DAXX, DBNL,
DCAF1, DCN, DCUN1D1, DDR1, DGKZ, DIAPH1, DLC1, DLG1, DLG2, DLG3, DLG4, DLG5, DMD, DMRTA1, DMXL1, DNAAF5, DNAJC13, DNM1, DNM2, DNM3, DOCK1, DOCK11, DOCK3, DOCK4, DOCK8,
DOK1, DOK2, DOK3, DOK4, DOK5, DOK6, DST, DTX1, DTX3, DTX3L, DUSP15, DUSP3, DYRK2, ECT2, EDC4, EEA1, EEF1B2, EEF1E1, EEF1G, EFS, EGFR, EHMT2, EIF2AK2, EIF2B5, EIF4G1,
EIF4G3, ELMO2, ELOC, ELP2, EPB41, EPB41L3, EPHA2, EPHA3, EPHA8, EPHB1, EPHB2, EPHB3, EPN1, EPN2, EPN3, EPRS1, EPS15, EPS15L1, EPS8, EPS8L2, ERBB2, ERBB3, ERBB4, EVL, EXOC8,
EZR, F13A1, FANCL, FBXW11, FER, FERMT2, FES, FGD6, FGFR1, FGFR2, FGFR3, FGFR4, FGR, FHOD1, FLNA, FLNB, FLNC, FLT1, FLT3, FLT4, FNBP1, FRK, FRMD5, FRS2, FYB1,
FYN, GAB1, GAB2, GAB3, GAK, GAPVD1, GCN1, GEMIN5, GGA1, GGA2, GGA3, GIT1, GLRX, GNB2, GP1BB, GP9, GPANK1, GRAP, GRAP2, GRB10, GRB14, GRB2, GRB7, GRK1, GRK2,
GRK4, GRK5, GSK3B, GSTK1, GSTP1, GSTZ1, GTF2H1, HCK, HCLS1, HCN2, HDAC6, HEATR3, HECW2, HGS, HIC1, HIPK3, HLTF, HSH2D, HSPBP1, HSPG2, HTT, HUNK, HUWE1, IBTK, IFRD1,
IGF1R, IGFBP3, IKBKB, IKBKE, ING1, ING2, INPP5D, INPPL1, INSR, INVS, IPO11, IPO13, IPO4, IPO5, IPO7, IPO8, IPO9, IQGAP1, IQGAP2, IQGAP3, IRAK1, IRAK2, IRS1, IRS2, IRS4,
ITCH, ITK, ITPR1, ITSN1, ITSN2, JADE1, JAK1, JAK2, JAK3, JUP, KANK1, KCNB2, KCND3, KCNH1, KCNH7, KCNIP2, KCNIP3, KCNJ2, KCNJ3, KCNN1, KCNN2, KCNN3, KCNN4, KCNQ1, KCNQ2,
KCNQ3, KCNQ5, KCTD1, KCTD10, KCTD13, KCTD9, KDM5C, KDR, KIF1B, KIT, KMT2A, KMT2B, KMT2D, KPNA1, KPNA2, KPNA6, KPNB1, LATS2, LCK, LCP2, LINGO1, LMO7, LRIG1, LRP1, LRP2,
LRRK1, LRRK2, LRSAM1, LTK, LTN1, LY96, LYN, LYST, LZTR1, MAP2K1, MAP2K2, MAP2K3, MAP2K4, MAP2K5, MAP2K6, MAP3K1, MAP3K10, MAP3K11, MAP3K12, MAP3K14, MAP3K3, MAP3K5, MAP3K7, MAP3K8, MAP4K1,
MAP4K3, MAP4K4, MAP4K5, MAPK1, MAPK10, MAPK12, MAPK14, MAPK15, MAPK3, MAPK4, MAPK8, MAPK8IP1, MAPK8IP2, MAPK8IP3, MAPK9, MAPRE1, MARCHF7, MARK2, MARK4, MARS1, MAST1, MATK, MDM4, MERTK, MET,
MICAL1, MIF4GD, MINK1, MKNK1, MLLT10, MMS19, MNMIP1, MON2, MPP3, MSN, MST1R, MTOR, MTPN, MUC1, MYBBP1A, MYCBP2, MYD88, MYLK, MYO10, MYO1E, MYO7A, MYO9B, MYRIP, NBEAL2, NBR1,
NCAPG2, NCK1, NCK2, NCKIPSD, NEB, NEDD4L, NEDD9, NEK1, NEK2, NEK3, NEK8, NF2, NFAT5, NFKB1, NFKB2, NFKBIA, NFKBIB, NFKBIE, NISCH, NKD2, NLK, NOTCH1, NOTCH3, NSD2, NTRK1,
NTRK2, NTRK3, NUMB, NUMBL, OCRL, OGN, OPTC, OSBPL11, OSBPL5, OSTF1, OTUD7B, OXSR1, P4HB, PAK1, PAK2, PAK4, PAK6, PAN2, PCNA, PDCD4, PDE6D, PDGFRA, PDGFRB, PDIA2, PDIA3,
PEAK1, PEX13, PHF10, PHKG1, PHLDA1, PHLPP2, PICALM, PIK3AP1, PIK3C2A, PIK3C2B, PIK3C3, PIK3CA, PIK3CB, PIK3CD, PIK3CG, PIK3R1, PIK3R2, PIK3R3, PIM1, PKD1, PKN2, PKP2, PLAA, PLCB3, PLCD1,
PLCG1, PLCG2, PLCH1, PLD1, PLD2, PLD3, PLEC, PLEKHA7, PLEKHH2, PLK1, PLXNB1, PLXNB2, PML, PPEF1, PPEF2, PPIL2, PPP1R13B, PPP1R16A, PPP2R1A, PPP2R1B, PPP2R2A, PPP2R3A, PPP2R5C, PPP2R5E, PPP3R1,
PRAM1, PRDX1, PRDX6, PRKAA1, PRKACA, PRKCA, PRKCB, PRKCD, PRKCE, PRKCG, PRKCI, PRKCQ, PRKCZ, PRKD1, PRKDC, PSMD2, PSTPIP1, PTK2, PTK2B, PTK6, PTK7, PTP4A3, PTPN1, PTPN11, PTPN12,
PTPN13, PTPN14, PTPN18, PTPN2, PTPN22, PTPN23, PTPN3, PTPN4, PTPN6, PTPN9, PTPRA, PTPRB, PTPRE, PTPRF, PTPRG, PTPRJ, PTPRK, PTPRM, PTPRN2, PTPRO, PTPRS, PTPRT, PTPRU, PTPRZ1, PUM3,
PYGO1, RAB11FIP2, RACGAP1, RACK1, RAD18, RAD23A, RAD23B, RAF1, RAG1, RALGPS1, RANBP1, RANBP2, RANGAP1, RAP1GDS1, RAPH1, RAPSN, RASA1, RBBP5, RBBP6, RBSN, RBX1, RCHY1, RCN2, RDX, REL,
RELA, RELB, REPS1, REPS2, RET, RHOBTB3, RIF1, RIMS1, RIMS2, RIN1, RIN2, RIN3, RIOK1, RIOK2, RIOK3, RIPK1, RIPK2, RIPK3, RNF10, RNF11, RNF115, RNF126, RNF14, RNF2, RNF20,
RNF213, RNF40, RNF8, RNGTT, ROCK1, ROR1, ROS1, RPS6KA1, RPS6KA3, RPS6KA5, RPS6KB1, RPS6KB2, RPTOR, RUNX3, RUSC2, RYK, RYR1, RYR2, S100A11, S100A4, S100A7, S100A8, S100A9, S100B, S100P,
SAAL1, SCN4A, SCN5A, SCYL3, SEC13, SEC31A, SF3B1, SGK1, SH2B1, SH2B2, SH2B3, SH2D1A, SH2D1B, SH2D2A, SH2D3A, SH2D3C, SH2D4A, SH2D5, SH3BGRL, SH3BGRL3, SH3BP1, SH3BP2, SH3BP4, SH3D19, SH3GL2,
SH3GL3, SH3GLB1, SH3KBP1, SH3PXD2A, SH3PXD2B, SHANK1, SHANK2, SHANK3, SHB, SHC1, SHC2, SHC3, SHC4, SHKBP1, SHPRH, SKAP1, SKAP2, SKP1, SLA, SLA2, SLC25A13, SLITRK4, SLX4, SMARCAD1, SMU1,
SMURF1, SMURF2, SNAP91, SNTA1, SNX1, SNX12, SNX17, SNX18, SNX2, SNX21, SNX3, SNX4, SNX5, SNX6, SNX7, SNX8, SNX9, SOCS1, SOCS2, SOCS6, SOCS7, SORBS1, SORBS2, SORBS3, SOS1,
SOS2, SPARCL1, SPOP, SPTA1, SPTAN1, SPTB, SPTBN1, SQSTM1, SRC, SRPK1, SRPK2, STAG1, STAM, STAM2, STAP1, STAP2, STAT1, STAT2, STAT3, STAT5A, STAT5B, STK11, STK24, STK26, STK32C,
STK38, STK39, STRADB, STRAP, STRN, STRN3, STRN4, STUB1, SUPT6H, SYK, SYNE2, SYT1, TAGLN2, TAOK3, TBK1, TBL1X, TBL1XR1, TEC, TEK, TGFBR1, TGFBR2, TGM2, THADA, TICAM2, TIRAP,
TJP1, TJP2, TLE1, TLN1, TLR2, TLR3, TLR4, TMX1, TNFAIP1, TNIK, TNK1, TNK2, TNPO1, TNPO2, TNPO3, TNRC6B, TNS1, TNS2, TNS3, TNS4, TOLLIP, TOM1, TOM1L1, TP53, TP53BP2,
TP63, TP73, TPTE2, TRAF2, TRAF3, TRAF4, TRAF6, TRAIP, TRIL, TRIM13, TRIM21, TRIM25, TRIM28, TRIM3, TRIM39, TRIM69, TRIM72, TRIM8, TRIP10, TRPC3, TRPM7, TRPV1, TRPV4, TRRAP, TSC2,
TTI1, TTI2, TTN, TXK, TXN, TXNDC17, TYK2, UBASH3A, UBASH3B, UBE4B, UBQLN1, UBQLN2, UBQLN4, UHRF2, UNC119, UNC45B, USP13, USP16, USP20, USP34, USP9X, VAC14, VARS1, VASP, VAV1,
VAV2, VAV3, VRK1, WAS, WASL, WDR1, WDR26, WDR44, WDR48, WDR6, WDR77, WEE1, WWP1, WWP2, XPO1, XPO4, XPO5, XPO6, XPO7, XPOT, YES1, ZAP70, ZBTB1, ZBTB24, ZBTB33,
ZFYVE9, ZNF423
